# PMC7386311-mmc2.xlsx-Down Gene interaction-Gene 2

Organism: Homo sapiens
Source: Enrichr library Rummagene signatures
Set type: gene sets mined from supplementary tables of open-access papers
Resource: https://rummagene.com/

Labelled down (15):
PDK4, MAOB, PAK5, CSF1R, NID1, KCNE3, DNAH7, STON1-GTF2A1L, THSD7A, VASH1, FAM181B, HAP1, MYLK, RCSD1, STON1

Study: PMC7386311
